Organism: Danio rerio
Source: Alliance of Genome Resources disease annotations
Evidence codes: IEA electronic annotation

Associated genes (1):
- kras (KRas proto-oncogene, GTPase): marker via orthology, IEA based on KRAS (Hsa)

Disease: fibrillary astrocytoma
A malignant astrocytoma that is characterized as a low grade astrocytoma and has material basis in neoplastic astrocytes.
Identifier: DOID:6726
Synonyms: fibrillary astrocytic tumors; fibrillary astrocytomas; fibrous astrocytoma
Parent terms: is a malignant astrocytoma
